Gene list: thick lower lip vermilion
Species: Homo sapiens
Database: Harmonizome dataset HPO Gene-Disease Associations
Description: Increased thickness of the lower lip, leading to a prominent appearance of the lower lip. The height of the vermilion of the lower lip in the midline is more than 2 SD above the mean. Alternatively, an apparently increased height of the vermilion of the lower lip in the frontal view (subjective). (Human Phenotype Ontology, HP_0000179)
Link: http://compbio.charite.de/hpoweb/showterm?id=HP:0000179
Set type: phenotype
Association: gene-phenotype associations by mapping disease genes to disease phenotypes
Measurement: association by data aggregation

Genes (97):
A2ML1, ABCC9, ACSL4, AGA, AIP, AMER1, AMMECR1, ANKRD11, ANTXR1, ARID1A, ARID1B, ATRX, BAZ1B, BRAF, C12orf57, CAMTA1, CDC6, CDKL5, CDT1, CLIP2, COL11A1, CUL4B, CUL7, CYP24A1, DEAF1,
ECM1, EDAR, EDARADD, ELN, FBN1, FUCA1, GATA1, GLA, GNS, GTF2I, GTF2IRD1, HRAS, IDS, IDUA, INSR, KAT6B, KCNE5, KCNJ8, KIF11, KRAS, LIMK1, MED12, MMP14, MMP2, NAGA,
NEU1, NRAS, ORC1, ORC4, ORC6, PHGDH, PIGL, PSAT1, PSMB8, PTDSS1, PTPN11, RAB40AL, RAF1, RET, RFC2, RIN2, RIT1, RNU4ATAC, RPL11, RPL15, RPL26, RPL35A, RPL5, RPS10, RPS17,
RPS19, RPS24, RPS26, RPS29, RPS6KA3, RPS7, SH3PXD2B, SHOC2, SMARCA2, SMARCA4, SMARCB1, SMARCE1, SMS, SOS1, SOX11, SRD5A3, STRADA, TBL2, TCF4, TFAP2B, TRAF6, ZBTB20
